Organism: Homo sapiens
Source: LncTarD

Positively regulated targets (1):
- miR-146b-5p: Multiple uterine leiomyoma, cancer progression(+); PMID 31319799

Regulator (lncRNA or gene): lnc-AL445665.1-4
